Organism: Drosophila melanogaster
Source: Alliance of Genome Resources disease annotations
Evidence codes: IEA electronic annotation

Associated genes (2):
- Lam (Lamin): implicated via orthology, IEA based on LMNA (Hsa)
- LamC (Lamin C): implicated via orthology, IEA based on LMNA (Hsa)

Further genes annotated to more specific terms (1):
tin

Disease: atrioventricular block
A heart conduction disease that is characterized by the impairment of the conduction between the atria and ventricles of the heart.
Identifier: DOID:0050820
Synonyms: Atrioventricular Blocks; Atrioventricular Conduction Block; Atrioventricular Conduction Blocks; AV block; AV blocks
Parent terms: is a heart conduction disease; is a Heart Block
Child terms with annotated genes: atrial heart septal defect 7 (1)
